Organism: Mus musculus
Source: MSigDB 2026.2.Mm, GO molecular function

Members (6):
- Npy1r (neuropeptide Y receptor Y1)
- Npy2r (neuropeptide Y receptor Y2)
- Npy4r (neuropeptide Y receptor Y4)
- Npy5r (neuropeptide Y receptor Y5)
- Npy6r (neuropeptide Y receptor Y6)
- Pgr15l (G protein-coupled receptor 15-like)

Gene list: GOMF_PEPTIDE_YY_RECEPTOR_ACTIVITY
peptide YY receptor activity
Exact source: GO:0001601
